Organism: Xenopus laevis
Source: Alliance of Genome Resources disease annotations
Evidence codes: IEA electronic annotation

Associated genes (2):
- rax2.L (retina and anterior neural fold homeobox 2 L homeolog): implicated via orthology, IEA based on RAX2 (Hsa)
- rax2.S (retina and anterior neural fold homeobox 2 S homeolog): implicated via orthology, IEA based on RAX2 (Hsa)

Disease: age related macular degeneration 6
An age related macular degeneration conferred by heterozygous mutation in the RAXL1 gene on chromosome 19p13.
Identifier: DOID:0110018
Synonyms: ARMD6
Parent terms: is a age related macular degeneration
